Organism: Homo sapiens
Source: KEA3, ARCHS4.coexp library
Content: genes co-expressed with the kinase across public RNA-seq samples

Co-expressed genes (300):
ABCA13, ADGB, ADH7, AGBL2, AGR3, AK7, AK8, AKAP14, ALCAM, ALDH3A1, ALDH3B1, ALMS1, ALOX15, ANKRD66, ANKUB1, APOBEC4, AQP3, AQP5, ARMC2, ARMC3, ATP2C2, BBOF1, BEST4, BPIFB1, CACNG6,
CAPN9, CAPS, CAPS2, CAPSL, CATSPERD, CC2D2A, CCDC146, CCDC162P, CCDC17, CCDC170, CCDC187, CCDC190, CCDC33, CCDC39, CCDC40, CCDC60, CCDC78, CCDC89, CD164L2, CDH26, CDHR3, CDHR4, CDS1, CELSR1, CEP126,
CES1, CETN2, CFAP100, CFAP126, CFAP144, CFAP157, CFAP184, CFAP206, CFAP210, CFAP221, CFAP263, CFAP43, CFAP44, CFAP45, CFAP46, CFAP47, CFAP52, CFAP53, CFAP54, CFAP57, CFAP61, CFAP65, CFAP70, CFAP73, CFAP77,
CFAP91, CFAP99, CHST6, CHST9, CIBAR2, CIMAP3, CIMIP2B, CLIC6, CLMN, CLXN, CNGA4, CRACDL, CROCC, CROCC2, CXCL17, CYP2A13, CYP2B7P, CYP2F1, CYP4B1, DAW1, DCDC1, DCDC2B, DHRS9, DLEC1, DNAAF1,
DNAAF11, DNAAF3, DNAH1, DNAH10, DNAH11, DNAH12, DNAH2, DNAH3, DNAH5, DNAH6, DNAH7, DNAH9, DNAI1, DNAI2, DNAI3, DNAI4, DNAI7, DNAJA4, DNAJB13, DNAL1, DNALI1, DRC1, DRC10, DRC11, DRC2,
DRC3, DRC7, DRC9, DTHD1, DUOX1, DYDC2, DYNC2H1, DYNLRB2, DYNLT5, DZIP1L, ECT2L, EFCAB12, EFCAB6, EFHB, EFHC1, EFHC2, ELF3, ENKUR, EPHX1, ERICH3, FAM216B, FAM227A, FAM81B, FANK1, FHAD1,
FOXJ1, FRMPD2, FRMPD2B, GAS2L2, GOLGA2P5, GPR162, GSTA1, GSTA2, HIPK1, HYDIN, IFT140, IFT172, IFT27, IL5RA, IQCH, IQUB, KATNIP, KCNRG, KIAA2012, LDLRAD1, LOC102723475, LRP11, LRRC10B, LRRC18, LRRC23,
LRRC43, LRRC46, LRRC56, LRRC71, LRRC74B, LRRIQ1, LRTOMT, LZTFL1, MAPK15, MARCHF10, MDH1B, MORN2, MORN5, MROH9, MS4A8, MSMB, MUC15, MUC16, MUC20, MUC4, MUC5AC, NEK10, NEK11, NEK5, NHLRC4,
NME5, NPHP1, NSUN7, NWD1, ODAD1, ODAD2, ODAD3, ODAD4, OSCP1, PACRG, PIGR, PLEKHG7, PLEKHS1, PPIL6, PPP1R42, PRDX5, PROM1, PROS1, PRR15, PRR29, PTPRT, RAB36, RABL2A, RABL2B, RGS22,
RIBC1, ROPN1L, RP1, RRAD, RSPH1, RSPH10B, RSPH10B2, RSPH4A, SAXO2, SAXO4, SCGB1A1, SCGB3A1, SCNN1B, SERPINB11, SLC22A4, SLC27A2, SLC44A4, SLC9C2, SLPI, SNTN, SPA17, SPAG1, SPAG17, SPAG6, SPAG8,
SPATA18, SPATS1, SPEF1, SPEF2, SRD5A2, ST6GALNAC1, ST6GALNAC2, STK33, STOML3, STOX1, SYNE1, TEKT1, TEKT2, TEKT4, TEX26, TIPE1, TJP3, TMC4, TMEM190, TMEM231, TMEM232, TMEM67, TMPRSS4, TMT1A, TOGARAM2,
TPPP3, TRPV4, TSGA10, TSNAXIP1, TSPAN1, TSPAN19, TTC21A, TTC29, TTLL10, TTLL9, TUBA4B, TUBB4B, UBXN10, VSTM2L, VWA3A, VWA3B, WDR38, WDR49, WFDC2, WFDC6, WNT9A, ZBBX, ZMYND10, ZNF440, ZNF474

Kinase: MAP3K19 (mitogen-activated protein kinase kinase kinase 19)
